Organism: Homo sapiens
Source: miEAA, miRTarBase mature

microRNAs (4):
hsa-miR-125b-5p hsa-miR-155-5p hsa-miR-432-5p hsa-miR-487b-5p

microRNA set: NES
